Organism: Caenorhabditis elegans
Source: WormBase development annotations

Genes expressed at this stage: WBPaper00040986 (71):
- R144.3 (C2H2-type domain-containing protein)
- T22C8.3 (C2H2-type domain-containing protein)
- F16B12.6 (DUF7747 domain-containing protein)
- sdz-28 (BTB domain-containing protein)
- lin-11 (Protein lin-11)
- nhr-171 (Nuclear receptor domain-containing protein)
- nhr-68 (NR LBD domain-containing protein;Nuclear hormone receptor family member nhr-68)
- lin-39 (Homeobox protein lin-39)
- B0310.2 (C2H2-type domain-containing protein;Putative zinc finger protein B0310.2)
- tlp-1 (Zinc finger protein tlp-1)
- ceh-6 (Homeobox protein ceh-6)
- fkh-4 (Forkhead box protein fkh-4)
- myrf-2 (Myelin regulatory factor homolog 2, N-terminal)
- nhr-69 (Nuclear hormone receptor family member nhr-69)
- swsn-7 (ARID domain-containing protein;SWI/SNF chromatin remodeling complex subunit swsn-7)
- ceh-41 (Homeobox domain-containing protein)
- sup-37 (C2H2-type domain-containing protein)
- attf-4 (AT hook-containing protein attf-4)
- tps-2 (Alpha,alpha-trehalose-phosphate synthase;Trehalose-6-phosphate phosphatase C-terminal domain-containing protein)
- eor-1 (C2H2-type domain-containing protein;Zinc finger protein)
- lin-26 (Transcription factor lin-26)
- ceh-21 (Homeobox protein ceh-21)
- moe-3 (CCCH-type zinc finger protein moe-3)
- C25D7.10 (TPT domain-containing protein)
- nhr-25 (Nuclear hormone receptor family member nhr-25)
- elt-1 (GATA-type domain-containing protein;Transcription factor elt-1)
- elt-6 (Transcription factor elt-6)
- ceh-16 (Homeobox protein engrailed-like ceh-16)
- egl-5 (Homeobox protein egl-5)
- pal-1 (Homeobox protein pal-1)
- eef-1A.1 (Elongation factor 1-alpha)
- cep-1 (Transcription factor cep-1)
- rbm-26 (C3H1-type domain-containing protein;RRM domain-containing protein)
- nfyb-1 (Nuclear transcription factor Y subunit nfyb-1)
- madf-10 (MADF domain-containing protein)
- gadr-1 (pseudo)
- ceh-43 (Homeobox domain-containing protein;Homeobox protein ceh-43)
- dpy-31 (Zinc metalloproteinase dpy-31)
- mnm-2 (Zinc finger protein mnm-2)
- sma-9 (Transcription factor sma-9)
- pha-4 (Defective pharyngeal development protein 4)
- pbrm-1 (Bromo domain-containing protein;HMG box domain-containing protein)
- egl-27 (Egg-laying defective protein 27;GATA-type domain-containing protein)
- ges-1 (Gut esterase 1)
- F21D5.9 (C2H2-type domain-containing protein)
- ttx-3 (LIM/homeobox protein ttx-3)
- cnd-1 (Neurogenic differentiation factor 1)
- pgp-3 (Multidrug resistance protein pgp-3)
- lin-32 (Protein lin-32)
- saeg-2 (Suppressor of activated egl-4 protein 2)
- C50F7.5 (Basic proline-rich protein)
- dsl-1 (Delta-like protein dsl-1)
- dhhc-10 (Palmitoyltransferase)
- mab-5 (Homeobox protein mab-5)
- zip-8 (bZIP transcription factor 8)
- ceh-32 (Homeobox protein ceh-32)
- tbx-9 (T-box transcription factor tbx-9)
- ama-1 (DNA-directed RNA polymerase II subunit RPB1)
- alr-1 (Homeobox ARX homolog alr-1)
- nhr-49 (NR LBD domain-containing protein;Nuclear hormone receptor family member nhr-49)
- die-1 (C2H2-type domain-containing protein)
- tbx-11 (Putative T-box protein 11)
- cdc-5L (Cell division cycle 5-like protein)
- rad-54.L2 (Helicase ARIP4;Helicase ATP-binding domain-containing protein)
- lsy-27 (Zinc finger protein lsy-27)
- nhr-23 (Nuclear hormone receptor family member nhr-23)
- tbx-8 (T-box transcription factor tbx-8)
- vab-7 (Homeobox protein vab-7)
- unc-130 (Forkhead box protein unc-130)
- mir-57 (ncRNA)
- glp-1 (glp-1/Notch intracellular domain)

Life stage: 311 min post first-cleavage Ce
The time period encompassing the 311st minute post first cleavage at 20 Centigrade with respect to Sulston's lineage tree.
Identifier: WBls:0000422
Parent terms: is a occurrent; is a C. elegans life stage occurring during enclosing embryo; part of enclosing embryo Ce
